# Autoimmune hepatitis type 2

Organism: Homo sapiens
Source: DisGeNET, all sources
Class: Disease or Syndrome

Score below 0.1, mostly text-mined (16):
- CYP2D7 (cytochrome P450 family 2 subfamily D member 7 (gene/pseudogene))
- CYP2D6 (cytochrome P450 family 2 subfamily D member 6 (gene/pseudogene))
- HLA-DRB1 (major histocompatibility complex, class II, DR beta 1)
- SLC35A2 (solute carrier family 35 member A2)
- UGT1A (UDP glucuronosyltransferase family 1 member A complex locus)
- UGT1A10 (UDP glucuronosyltransferase family 1 member A10)
- UGT1A8 (UDP glucuronosyltransferase family 1 member A8)
- UGT1A7 (UDP glucuronosyltransferase family 1 member A7)
- UGT1A6 (UDP glucuronosyltransferase family 1 member A6)
- UGT1A5 (UDP glucuronosyltransferase family 1 member A5)
- UGT1A9 (UDP glucuronosyltransferase family 1 member A9)
- UGT1A4 (UDP glucuronosyltransferase family 1 member A4)
- UGT1A1 (UDP glucuronosyltransferase family 1 member A1)
- UGT1A3 (UDP glucuronosyltransferase family 1 member A3)
- UGGT1 (UDP-glucose glycoprotein glucosyltransferase 1)
- LOC107987479 (cytochrome P450 2D6)

UMLS: C4303163
